Phenotype: abnormal MCM complex assembly
Species: Schizosaccharomyces pombe
Database: PomBase single-locus phenotype annotations
Description: A cellular process phenotype observed in the vegetative growth phase of the life cycle in which MCM complex assembly is abnormal.
Identifier: FYPO:0000448
Synonyms: abnormal MCM complex assembly during vegetative growth
Parent terms: is a abnormal protein-containing complex assembly
Child terms with annotated genes: decreased MCM complex assembly (2); abolished MCM complex assembly (2)

Genes whose perturbation gives this phenotype (1):
- mcb1 (mini-chromosome maintenance complex-binding protein mcb1): mcb1-D2 (partial_amino_acid_deletion, Not assayed or wild type, Other) PMID:21813639; mcb1-D22 (amino_acid_deletion_and_mutation, Not assayed or wild type, Other) PMID:21813639

Further genes annotated to more specific terms (2):
mcm2 mcm4
